Organism: Rattus norvegicus
Source: Rat Genome Database disease ontology annotations
Evidence codes: ISO sequence orthology

Genes annotated directly (1):
- Tctn1 (tectonic family member 1): ISO from OMIM; ISO from ClinVar PMID:16199547

Disease: Joubert syndrome 13
A Joubert syndrome that has material basis in homozygous or compound heterozygous mutation in the TCTN1 gene on chromosome 12q24.
Identifier: DOID:0110982
Synonyms: JBTS13
Parent terms: is a Joubert syndrome
